RZZ complex
Drosophila melanogaster, Gene Ontology annotations

A kinetochore component required for both meiotic and mitotic spindle assembly checkpoints.

Identifier: GO:1990423
Synonyms: Rod-Zwilch-Zw10 complex
Parent terms: is a protein-containing complex; part of kinetochore
Aspect: cellular component
Evidence codes: IBA biological aspect of ancestor; IDA direct assay; IEA electronic annotation; IPI physical interaction

Genes annotated directly (3):
- rod (rough deal): part of, IDA PMID:12686595; IPI PMID:12686595; IPI with Zw10, Zwilch PMID:25616898; IBA
- Zwilch (zwilch): part of, IDA PMID:12686595; IPI PMID:12686595; IPI with rod, Zw10 PMID:25616898; IEA; 1 more
- Zw10 (Zeste-white 10): part of, IDA PMID:12686595; IPI PMID:12686595; IPI with rod, Zwilch PMID:25616898; IBA
